Organism: Homo sapiens
Source: Harmonizome dataset GeneSigDB Published Gene Signatures
Set type: PubMedID
Association: gene-PubMedID associations by PubMedID of publication reporting gene signature
Measurement: association by data aggregation

Genes (710):
ABCA1, ABCA17P, ABCC4, ABHD3, ABLIM3, ABTB3, ADAM9, ADGRG6, ADM, ADORA2A, ADTRP, AFDN, AFF3, AGA, AHCTF1, AHNAK2, AJAP1, AKAP12, ALDH2, ALG10B, AMIGO2, ANAPC7, ANGPT2, ANKEF1, ANKRD36B,
ANTXR1, ANXA3, AP1S1, AP1S3, APCDD1L, ARAP3, AREG, ARG2, ARHGAP17, ARHGAP18, ARHGAP29, ARHGAP8, ARHGDIB, ARHGEF2, ARID5B, ARNT2, ARRDC3, ASPH, ATP10D, ATP11A, ATP8B1, ATXN1, ATXN7L3B, AXL, B3GALNT1,
B3GALNT2, B3GALT5, B3GNT5, BAIAP2L2, BCL2A1, BEX1, BEX4, BEX5, BIN1, BIVM, BMP6, BMP7, BNC1, BORCS7, C14orf132, C19orf33, C1orf115, C1orf52, C5orf22, CAB39L, CALD1, CAMK2D, CAP2, CARD8, CBX5,
CCN1, CCN2, CD274, CD302, CD46, CD68, CD70, CDC42EP1, CDH2, CDKN1A, CEMIP, CEP83, CFAP263, CHAF1B, CHGB, CHML, CHRNA9, CHST15, CHST2, CHSY3, CLDN1, CLDN14, CLDN5, CLIP4, CLMP,
CLPB, CLU, CMTM7, CNDP2, CNIH3, CNN3, CNNM2, COBLL1, COL13A1, COL17A1, COL1A1, COPA, CORO2B, CPT1A, CREBZF, CRISPLD1, CRYBG1, CRYZL1, CTDSP2, CTDSPL2, CTSB, CTTN, CUL1, CUX1, CXADR,
CXCL1, CXCL2, CXCL3, CYB5R2, CYBRD1, CYFIP2, CYTH4, DCBLD2, DDAH1, DDX3X, DDX3Y, DGAT2, DGKG, DHRS2, DHX29, DHX30, DIP2A, DIP2B, DIPK1A, DIS3, DIXDC1, DLC1, DNAAF3, DNAH5, DNAJC15,
DNAJC3, DNER, DOCK4, DOCK5, DOK3, DOK5, DONSON, DOP1B, DPY19L4, DPYSL2, DPYSL3, DRAM1, DRAM2, DSC2, DSE, DSP, DST, DTX3L, DUSP4, DUSP6, DYSF, E2F5, ECSCR, EDN1, EFCAB13,
EFHC1, EGFLAM, EGR4, EIF2S3, EIF3H, ELFN2, EMB, EPB41L3, EPHB6, ESYT2, ETV1, EXO1, EXPH5, EZH2, EZR, F11R, F2R, F2RL1, FAM110B, FAM20C, FBLIM1, FBN2, FBXL7, FBXO16, FBXO32,
FBXO6, FBXO9, FBXW11, FBXW2, FCRLB, FERMT1, FGF1, FGFR4, FH, FHL1, FHOD3, FIGN, FIS1, FKBP11, FLI1, FMNL1, FN1, FOXF1, FOXF2, FOXP1, FRAT2, FRMD3, G0S2, G2E3, GABRA5,
GADD45B, GALNT12, GALNT18, GALNT4, GALNT6, GART, GBP3, GCA, GCLM, GDF15, GDNF, GFPT1, GJA3, GNAI1, GNAS, GOSR2, GPAT3, GPATCH2, GPR19, GPRC5A, GPX8, GRAMD1B, GRAMD2B, GRB10, GREM1,
GSDME, GUCY1B1, H1-0, H2BC5, H2BC8, H6PD, HAS3, HBEGF, HEG1, HES4, HEY1, HIVEP2, HKDC1, HLA-A, HLA-B, HMGCS1, HMGN3, HMGN5, HMOX1, HNRNPU, HOXA10, HOXB2, HSD11B1, HSF2BP, HSPA1B,
ID3, IFI16, IFI35, IFI6, IFIH1, IFT27, IL1A, IL1B, IL36R, IL4R, IMPA2, IMPACT, INA, INHBA, IRF1, IRS2, ISG20, ISOC1, ITGA2, ITGA4, ITPRIP, IVNS1ABP, JAG1, JPH1, KANK1,
KCNQ5, KDSR, KHDRBS3, KIAA1217, KIAA1549L, KIF16B, KIF3C, KLF4, KLHL29, KLHL35, KRT15, KRTAP2-3, L1CAM, LAMB1, LAMC2, LARP6, LIMS4, LINC00205, LITAF, LOX, LPP, LPXN, LRRC75A, LSS, LTBP1,
LTBP2, LTBP3, LTN1, LY6K, LYPD6, LYRM4, MAGEA11, MAGEB2, MAGED1, MAGEH1, MALL, MAML2, MAN1A1, MAP3K7CL, MAPKAP1, MARCKS, MARK1, MAST4, MATK, MBD6, MBP, MCFD2, MDK, MELTF, MET,
METRNL, METTL5, MFAP2, MFAP3L, MIB1, MIPEP, MIR147B, MIR24-1, MIR601, MIR646HG, MKLN1, MLKL, MLPH, MME, MMP1, MN1, MOB3B, MSI2, MTCL1, MTSS1, MUC4, MYD88, MYO10, MYO1D, MYO6,
N4BP2, NACC2, NAGS, NAP1L3, NAPG, NAV1, NBL1, NDFIP2, NDUFV3, NEDD4L, NEFL, NEK3, NES, NEURL1B, NFATC1, NFATC2, NFKBIA, NFKBIZ, NGF, NHSL1, NIBAN1, NLRP1, NOG, NOL4L, NOVA1,
NPAS2, NPTX2, NR1D2, NRCAM, NREP, NRIP3, NRP1, NRP2, NTM, NUAK1, NUDT6, OAF, OBI1, OCIAD2, OCLN, OSBPL1A, OTUB2, OTUD6B, OTULINL, OXR1, P2RX5, PAEP, PALLD, PALM2AKAP2, PAM,
PAPPA, PAQR5, PARD3, PARPBP, PCDHAC2, PCDHB5, PCDHB6, PCOLCE2, PDCD4, PDE2A, PDE8A, PDE9A, PDGFB, PDGFC, PDLIM2, PEAR1, PECAM1, PEG10, PGBD5, PGF, PID1, PIMREG, PINX1, PKIB, PLAT,
PLD1, PLXNA2, PLXNC1, PLXND1, PMAIP1, PMEPA1, PNMA2, PODXL, POLH, POU2F2, PPARA, PPARG, PPP1R3C, PPP3CA, PRIM2, PRKAA2, PRKAG2, PRKCA, PROCR, PROSER2, PRSS3, PRTFDC1, PRTG, PSMB8, PSMB9,
PSME1, PSME2, PTGER4, PTGFRN, PTGR3, PTPN20, PTPRG, PTPRK, PTPRS, PTTG1IP, PXDN, QNG1, RAB31, RAB3B, RAD51C, RADX, RAP2B, RASGRF2, RASSF8, RBM17, RFLNB, RGCC, RGS20, RHOB, RHOF,
RIOK3, RND3, RNF123, RNF182, ROPN1L, RPA1, RPL31, RPP25, RPS4Y1, RRAGD, RUNX1, RUNX2, S100A13, S100A4, SACK1H, SALL1, SASH1, SAT1, SCAI, SCD5, SCG2, SCG5, SDC1, SEC14L1, SERPINB1,
SERPINB2, SERPINB5, SERPINB8, SERPINE1, SFR1, SGCE, SGK1, SH2D2A, SH3BGRL, SH3BGRL3, SH3KBP1, SH3RF2, SIK1, SIRPA, SKP2, SLC10A4, SLC14A1, SLC18B1, SLC25A12, SLC25A23, SLC25A46, SLC27A6, SLC2A3, SLC35B4, SLC35G1,
SLC35G2, SLC38A9, SLC46A3, SLC66A3, SLC6A13, SLC6A15, SLC7A11, SLC9A7, SLK, SMAD9, SMOC1, SNORA74A, SNX18, SNX29, SNX5, SOCS1, SOCS3, SOD1, SOHLH2, SORBS1, SORL1, SOX7, SPAG1, SPARC, SPATA17,
SPATA6, SPATC1L, SPP1, SQOR, SRGN, SRSF6, SS18, SSB, SSBP3, SSH3, ST3GAL1, ST3GAL6, STAT6, STC2, STING1, STK17A, STK32B, STRIP2, STXBP6, SUGT1, SULF2, SUMO3, SUN3, SUPT3H, SUPT6H,
SVIL, SYNE3, SYNJ2, SYT17, SYTL2, SYTL5, TACC2, TAF7, TAP1, TBC1D12, TBC1D2, TCP11L2, TFAP2C, TFDP1, TFPI, TGFA, TGFBR3, THBD, THBS1, THEM6, TIAM1, TIE1, TIMP2, TIMP3, TIPARP,
TJP1, TJP2, TLE1, TLN2, TM4SF18, TM9SF3, TMCC3, TMCO4, TMEM106B, TMEM200A, TMEM45A, TMEM47, TMSB15A, TMSB4X, TMX3, TMX4, TNC, TNFAIP3, TNFRSF10D, TNFRSF19, TNFRSF21, TNFSF9, TP53, TP53INP1, TRABD2A,
TRAM1L1, TRAM2, TRAPPC6A, TRIM21, TRIM7, TRIM8, TRIML2, TRPM2, TSC22D2, TSHZ1, TSPAN13, TSPAN31, TSPAN5, TTC12, TTC27, TTTY15, TTYH2, TUG1, TWIST1, TXNIP, TYMP, TYMS, UACA, UBASH3B, UBE2H,
UBE2L6, UBE3B, UGT8, UPP1, USP18, USP9Y, VAT1L, VCX2, VCX3B, VCY, VEPH1, VEZT, VIRMA, VLDLR, VPS36, VTA1, WDFY2, WDR72, WWC3, XDH, XK, ZBED11, ZBTB10, ZC4H2, ZIK1,
ZKSCAN3, ZNF114, ZNF185, ZNF222, ZNF236, ZNF277, ZNF33A, ZNF404, ZNF711, ZSWIM6

Gene set: 18787218-tableS1
Study: PMID:18787218
Link: http://genesigdb.org/genesigdb/signaturedetail.jsp?signatureId=18787218-tableS1
